Organism: Homo sapiens
Source: UniBind robust binding sites (part 10 of 14)
Method: ChIP-seq peaks with a well-placed motif match, within 1000 bases of a transcription start site; from most of the collection's experiments

Genes with a site, most supported first, continued:
WNT9A, WNT3A, AL355472.2, LINC02774, ENSG00000223353, AL390860.1, LOC102724446, SFTA1P, ENSG00000230501, AC035139.1, ENSG00000234102, ENSG00000230526, AC010163.2, GPR15LG, NDUFB8, ENSG00000255339, SLC68A1, ENSG00000213277, AL121929.3, ADAM12, LINC00601, ENSG00000279982, AP006623.1, MIR6744, SYT8,
OR55B1P, HBD, ENSG00000229988, ENSG00000290652, KC877392.1, DKK3, AC124276.1, IFTAP, RAG2, SYT13, CHST1, ENSG00000254780, OR10Q1, OR10Q2P, MS4A1, LOC105369329, RPS2P37, VPS51, EHBP1L1, ENSG00000289339, FOLR1, ENSG00000256189, PPP1R1AP1, AP002768.1, TMEM126B,
FAT3, ENSG00000270578, ALKBH8, RNF26, FYRD1, SPA17, SIAE, ENSG00000289631, JAM3, ENSG00000272921, CDCA3, LINC01252, GPR19, ENSG00000256211, ENSG00000255968, ENSG00000256640, ENSG00000257599, CNTN1, AC090630.1, WNT10B, KMT2D, OR7E47P, MIP, MIR1228, MIR6074,
KCNC2, ENSG00000257823, PHLDA1-AS1, ENSG00000257648, NACAP8, KRT18P20, ENSG00000256311, OASL, ENSG00000280138, ENSG00000279953, ENSG00000255595, ENSG00000286386, TMEM132C, RNU6-63P, HSPH1, ENSG00000176882, ENSG00000236044, PCDH9, LINC01038, CLDN10-AS1, TPP2, AL355810.1, ENSG00000233644, BX072579.2, OR10G3,
TRAJ32, TRAJ8, TRAJ7, LINC02282, ENSG00000258636, ENSG00000289436, RPL13AP2, RTRAF, LINC01500, C14orf39, WDR89, LOC105370532, MIR625, AL133313.1, COX16, GTF3AP2, LOC105370645, ENSG00000258620, IGHG3, ENSG00000258628, AC023310.4, AC100774.1, AC090510.2, DUOX1, DUOXA1,
RNU6-94P, SMASR, EWSAT1, CELF6, ENSG00000273025, NIFKP4, AC090260.1, ANKRD34C, STARD5, ENSG00000259320, MIR3177, ZG16B, MEFV, AC026458.2, RNU7-63P, ENSG00000241932, AF001548.1, AC012645.4, C2orf69P1, ENSG00000261084, MIR6771, AC020978.3, CDH1, AC026464.2, DHX38,
TXNL4B, AC025287.3, AC018695.2, ENSG00000261226, RPH3AL-AS1, P2RX5-TAX1BP3, AC087500.2, LOC105371509, AC040977.1, RNU6-314P, AC093484.2, AC127537.1, ENSG00000290544, AC087393.2, SEZ6, CCL3L3, CCL4L2, LOC101929494, RPL19, KRTAP4-6, KRTAP29-1, FKBP10, CNTNAP1, LOC124904152, ENSG00000261575,
CDC27, PRAC2, ENSG00000273750, B4GALNT2, AC005920.2, AC007114.2, MKS1, LOC105371841, ENSG00000280852, TBX4, MARCHF10, MARCHF10-DT, PECAM1, ENSG00000267472, LINC00469, KIF19, AC027601.4, PDE6G, LOC100129774, LINC01387, AC006238.1, RBBP8, AC090912.1, MIR4741, AC055840.1,
RPS21P6, ST8SIA5, ST8SIA5-DT, AC009271.1, ST8SIA3, ALPK2-AS1, DOK6, SALL3, AC005306.1, GNG7, GNA11, FSD1, AC007292.2, NDUFA11, ENSG00000267740, TNFSF14, ZNF358, PET100, ENSG00000268400, HNRNPM, ENSG00000279827, MIR5589, P2RY11, SMARCA4, ZNF700,
ZNF844, AC092069.1, ENSG00000267147, AC008569.1, VN1R90P, ZNF726, TYMSP2, HCST, ZNF793-AS1, SYCN, ENSG00000268797, AC243960.3, ENSG00000289298, CADM4, ENSG00000290609, ZNF227, APOC1P1, ZNF296, ARHGAP35, AC011466.1, IZUMO2, LOC105372441, ENSG00000269495, LOC100133225, SIGLEC10,
ZNF347, ENSG00000291131, TMEM86B, ZSCAN5A-AS1, ZNF805, ZNF418, ENSG00000228643, MATN3, ENSG00000286829, KCNK3, DNAJC5G, ZNF513, CCDC121, GPN1, SRD5A2, ENSG00000232518, LINC01833, RHOQ-AS1, RPL23AP37, RNU6-111P, GAPDHP57, SH2D6, ENSG00000230964, PDCL3, IL18RAP,
ENSG00000277527, LINC01102, AC012451.1, CYTIP, RAPGEF4, RAPGEF4-AS1, SLC11A1, ENSG00000289157, PRSS56, AC097713.1, NDUFA10, MIR149, GPC1-AS1, TCF15, OXT, ENSG00000289590, CST5, LOC110467522, ENSG00000235214, SNORA71D, ENSG00000243995, ENSG00000289848, ENSG00000287886, ANKRD60, ENSG00000276859,
AL096828.5, LOC102724594, LOC102724652, MIR155, AP000317.1, CHAF1B, KCNJ15, B3GALT5-AS1, RIPK4, ENSG00000289513, TFF3, AP001625.2, AP001628.2, KRTAP10-3, LINC02556, AC004882.3, MORC2-AS1, RPS26P59, ISX, ENSG00000287236, AL021707.4, MGAT3, CCDC71, ITIH1, ENSG00000250562,
ABI3BP, ENSG00000239405, LRRC78P, LOC124900562, FGFR3P4, ENSG00000226859, RTP4, HES1, MIR570, AC124944.3, ENSG00000250238, HTRA3, DRD5, LGI2, ENSG00000248340, ENSG00000250038, ENSG00000248281, ENSG00000287182, ENSG00000250863, DANCR, MIR4449, SNORA26, COMMD5P1, ENSG00000251312, AC093752.3,
PP12613, PCDH10, PCDH10-DT, ENSG00000248621, RPS14P6, NACA3P, HAND2-AS1, MIR3945HG, HELT, PLEKHG4B, SLC6A19, AC112176.1, IRX2, LINC01020, AC010451.1, LINC02226, AC091965.1, LOC646012, LINC02239, OSMR, SHISAL2B, ENSG00000255883, CMYA5, MEF2C-AS2, ENSG00000249112,
SLC27A6, ENSG00000249312, LINC01843, AC034206.1, LRRTM2, ENSG00000249689, ENSG00000283155, IK, NDUFA2, MIR3655, PCDHGC3, PCDH12, HMHB1, RNU6-588P, ANXA6, ZBED8, GABRB2, ENSG00000279739, RPL10P9, AC110011.1, MIR4281, AC106795.3, AL512308.1, HUS1B, ENSG00000279368,
CDKAL1, H4C4, H2BC11, GPR89P, H2AC13, ENSG00000287279, ENSG00000227758, HLA-E, NRM, PSORS1C2, ENSG00000196301, CLPS, CUL9, LOC124901321, ENSG00000231881, TMEM151B, ENSG00000237530, ENPP5, TDRD6-AS1, PGK2, LOC101927020, PKHD1-AS1, ENSG00000223967, LCA5, AL391840.3,
SPACA1, AL136096.1, ENSG00000289501, RNY3P11, RFX6, ENSG00000290029, ENSG00000289851, ENSG00000236591, LOC124901426, AL391863.2, AGPAT4, AL354892.2, AL596442.2, TMEM196, AC010719.1, ENSG00000278020, ENSG00000224946, RN7SL496P, AC010132.4, H2AZ2-DT, SNORA9, ENSG00000223559, ENSG00000179342, MIR4284, COX6A1P7,
GNG11, TRIM56, RNU7-54P, RNU6-92P, EXOC4, RNU6-797P, DENND2A, TRBJ2-6, GIMAP6, EN2, LOC389602, LINC01022, AC129915.3, AF131215.4, PIWIL2, ENSG00000234770, LINC01605, ASNSP1, PXDNL, AC105150.1, MIR124-2, SLCO5A1-AS1, AC060765.1, CDH17, AC012339.1,
RPL19P14, AP003472.2, ENSG00000289048, ABRA, AC068228.3, MIR1204, LOC101928087, SLURP2, CCDC166, ENSG00000228322, ECM1P1, DMAC1, ENSG00000223672, TUBB4BP2, DNAJB5, FKBP4P6, ENSG00000232851, AL162585.1, PRSS47P, ZNF484, LINC03094, REXO4, MIR126, MT-ND1, MT-TL1,
MT-TI, MT-TQ, MT-TM, GPR143, DCAF8L1, ENSG00000233928, AL591378.1, ENSG00000241607, ENSG00000196741, ZNF630, AC244636.3, AC231533.1, PCSK1N, ENSG00000288908, CCDC22, GAGE12B, SPIN4, NAP1L2, SYTL4, PSMD10, ATG4A, RHOXF1P1, ENSG00000274775, ENSG00000290740, ARHGAP36,
MIR106AHG, MOSPD1, ENSG00000271175, AC002368.1, EMD, FAM3A, ENSG00000185203, ENSG00000227159, TXLNGY, TUBB8P11, AL645608.2, INTS11, CPTP, ENSG00000233304, Z98884.1, KLHDC7A, LINC01757, HMGCL, CRYBG2, GPATCH3, CHMP1AP1, OPRD1, AL137027.1, PUM1, TFAP2E,
AL139286.2, UTP11, AL354702.2, ENSG00000235549, HYI, HYI-AS1, ENSG00000226499, PPIAP36, ENSG00000226938, ENSG00000284686, PIN1P1, MIR137, AGL, ENSG00000273373, PTGFRN, PDZK1, LINC00624, RNVU1-22, ENSG00000290790, CIART, LCE3D, CKS1B, CADM3, VSIG8, KCNJ10,
PEA15, CD84, FCRLA, ENSG00000271269, NPL, ENSG00000289099, AL136372.2, ZBTB41, ENSG00000290127, ENSG00000233410, REN, IL10, ENSG00000289071, TRAF5, ENSG00000228536, ENSG00000188460, MIR1182, ENSG00000287450, AL161640.3, LINC01347, ENSG00000227671, OR2L3, ENSG00000229703, MIR5699, LARP4B-DT,
ENSG00000232807, LINC02643, AL355501.1, ENSG00000237797, LOC441666, LINC00839, SNORD3J, ENSG00000236442, ENSG00000236208, WASHC2A, WASHC2EP, LOC124902546, TMEM26, ACTBP14, TBATA, ENSG00000225652, AL136181.1, DNMBP-AS1, LBX1, SLC18A2, RASSF7, DUSP8, ENSG00000229671, KCNQ1-AS1, RNU1-91P,
ENSG00000199883, ENSG00000289944, AL078612.1, CSTF3, CSTF3-DT, HNRNPKP3, CLP1, OR5B21, CCDC86, AP000777.2, CHRM1, MAJIN, ENSG00000277599, RNU6-1175P, ENSG00000254417, ARHGEF17-AS1, SPCS2, XRRA1, PIWIL4, PIWIL4-AS1, CARD18, ENSG00000240652, NCAM1, DSCAML1, UBE4A,
ABCG4, MCAM, LOC124902828, OR6M3P, OR10S1, AP001893.1, AP000911.1, ENSG00000289832, ENSG00000289980, AC005906.3, CLEC4C, LINC02470, AC007528.1, AC079460.2, H1-7, ATF7, ATF7-NPFF, SLC26A10P, KICS2, ENSG00000243024, YEATS4, ENSG00000258215, MIR1827, WASHC3, HSP90B1,
MIR3652, ENSG00000257193, AC011595.1, SART3, DAO, ENSG00000256351, AC084018.2, LOC128125816, HCAR2, ENSG00000279334, ENSG00000256125, LINC00943, ENSG00000256343, NUP58, AL590787.1, LINC00415, ARL11, LOC780529, AL162493.1, HS6ST3, AL163541.1, RPL23AP97, ENSG00000276428, TRAJ35, STXBP6,
TRIM9, PCNX4, PCNX4-DT, AL121820.2, ENSG00000258967, ENSG00000280073, ENSG00000270610, FCF1, AREL1, AC016526.2, LOC100421611, LINC02316, DDX24, IFI27L1, LINC02318, ENSG00000280070, ENSG00000289137, DEGS2, AMN, GCSHP2, AL132712.2, ENSG00000213159, GPR132, IGHV3-42, ENSG00000259425,
ENSG00000291163, SNORD116-6, SNORD115-25, AC107980.1, ACTG1P15, ENSG00000250130, SCG3, ENSG00000259301, ENSG00000259285, AC103691.2, PAQR5-DT, ENSG00000259191, AC026583.1, ENSG00000259452, ENSG00000243568, ENSG00000259259, LOXL1, AC103876.1, ABHD2, AC013565.3, ENSG00000258925, C15orf32, LOC104613533, AC019254.2, WDR90,
ENSG00000260051, TMEM204, LINC00254, ENSG00000289722, NTN3, ENSG00000279162, LOC105371079, ENSG00000278979, GPR139, AC005632.6, CCNYL7, LOC100421173, C16orf82, LOC112694756, CORO1A, ENSG00000279196, PRSS8, PRSS36, ENSG00000261834, LOC105371200, TP53TG3GP, MT1G, CDH5, RNU1-123P, AC027682.2,
AC027682.3, ENSG00000279693, RNU6-898P, PDPR, CTRB1, LINC02125, C16orf46, ENSG00000245059, LINC00311, MIR6775, SLC7A5-AS1, MIR6776, ASPA, SPNS3, PIMREG, ACADVL, ENSG00000288993, LINC03227, ENSG00000260328, ENSG00000290056, ENSG00000265185, ENSG00000262074, AC007952.3, LOC105371574, MEIS3P2,
ENSG00000233098, KRT18P55, RPS12P28, NEK8, AC005899.6, TAF5LP1, RASL10B, AC243829.2, ZNHIT3, NPEPPSP1, CDC6, ENSG00000266208, ENSG00000279775, KRTAP2-3, ARL4D, SLC4A1, PRR15L, CACNA1G-AS1, ENSG00000285930, ENSG00000254114, ENSG00000239809, ENSG00000265982, ENSG00000264630, CACNG4, ENSG00000289877,
LINC01482, FADS6, QRICH2, AC016168.1, AC021683.1, AC115099.1, ENSG00000289913, GPS1, RFNG, AC023983.1, UBA52P9, AC104985.1, AC090398.2, LINC01893, RBFADN, MIER2, CBARP, ENSG00000267778, AC006538.4, HMG20B, AC104521.1, MIR4746, LOC105372253, DUS3L, FUT5,
CRB3, RETN, AC010336.3, ENSG00000267303, ACP5, ENSG00000267179, MIR5684, LOC124904642, CYP4F12, CPAMD8, BABAM1, ENSG00000269307, DDA1, SLC27A1, TMEM161A, TM6SF2, ENSG00000267629, ENSG00000271499, ENSG00000270317, RN7SL860P, COX6B1, MAP4K1-AS1, CCDC97, LOC105372401, SMG9,
ZNF155, ZNF112, PLA2G4C, KCNJ14, KLK10, KLK13, VSIG10L, ZNF577, ZNF649-AS1, ZNF880, ZNF415, ZNF543, ZNF549, ZNF550, ENSG00000242136, AC104794.4, LOC105373436, TMEM214, AGBL5, LOC105374378, KCNG3, ENSG00000252804, DYNC2LI1, ENSG00000289529, HK2-DT,
MIR5000, VAMP5, CHMP3, THNSL2, SLC5A7, DPP10, DPP10-AS1, CFAP221, GYPC, AC012306.2, ENSG00000276460, RNA5-8SP5, GALNT5, AC005042.2, DHRS9, LOC124900531, ENSG00000270799, ENSG00000235655, ENSG00000290018, CCDC141, NOP58, ENSG00000277502, CYP27A1, ASIC4, INHA,
ENSG00000288902, SCYGR10, ENSG00000290097, SP100, ENSG00000235013, AC019130.1, ENSG00000279809, ENSG00000224160, PDYN, ENSG00000274949, AL353612.1, FOXS1, BPIFB3, RPL31P2, AL031651.2, RN7SL116P, NEFHP2, SLC35H1, LOC124904917, EYA2-AS1, ENSG00000287335, MIR4756, APCDD1L, APCDD1L-DT, OGFR-AS1,
KCNQ2, LOC105372738, DNAJC28, AP001407.1, LOC124900473, FAM3B, AP001053.1, AP001476.2, FTCD-AS1, SSBP3P3, ENSG00000240122, ENSG00000289564, IGLVI-70, ENSG00000236323, ENSG00000290449, GSTT4, MIR548J, RASL10A, LOC105372988, FOXRED2, MLC1, CR559946.1, EGOT, ENSG00000232953, RPEP2,
KLHL40, PTH1R, COL7A1, CELSR3, AC137630.4, ENSG00000285685, AC098479.1, EPHA3, GPR15, ZBED2, ZBTB20-AS1, RNU6-230P, KLF15, ENSG00000249846, SLCO2A1, GRK7, AGTR1, VEPH1, MLF1, LOC102724479, RPL29P34, HTR3D, ENSG00000283625, ENSG00000237653, ENSG00000290762,
ZNF732, ENSG00000237170, MIR4274, USP17L14P, ENSG00000287154, ENSG00000286046, PCDH7, ENSG00000251635, EXOC1L, PF4, CXCL11, ENSG00000276003, SMIM43, UCP1, FREM3, AC097375.1, RNF175, GLRA3, NEIL3, F11-AS1, FAT1, ENSG00000248925, PDCD6, PDCD6-AHRR, ENSG00000279755,
ENSG00000251196, LINC02217, AC025475.1, CDH9, AC008825.1, ENSG00000270495, ENSG00000249360, ENSG00000251591, ENSG00000249740, ITGA2-AS1, S100Z, LINC01950, SEMA6A-AS1, MEIKIN, CXCL14, CDC23, RNU6-572P, AC244517.11, PCDHGA10, PCDHGC4, ENSG00000289478, ENSG00000277568, SH3TC2, MIR584, SH3TC2-DT,
MIR3142HG, LOC105377724, LINC01485, AC025752.1, ENSG00000280139, ZNF454, FOXO1B, AL357054.3, ENSG00000287293, AL353152.2, H3C3, AL009179.3, H4C11, OR2W4P, ENSG00000291008, LINC00533, ENSG00000227262, HLA-K, POLR1H, POLR1HASP, ENSG00000278773, MSH5, MSH5-SAPCD1, MIR1275, DNAH8,
ENSG00000237947, ENSG00000230913, PTK7, TDRD6, ENSG00000237674, ENSG00000218713, KLHL31, NPM1P36, COL9A1, ENSG00000237643, AL096709.1, ENSG00000283010, LINC02532, SCML4, CALHM4, ENSG00000216710, GJA1, AL078581.3, AL355297.3, AL627422.2, LOC441179, DLL1, AC188617.2, LOC105375303, AC024028.1,
ENSG00000235944, ENSG00000291099, AC073343.2, ENSG00000283117, LINC02587, FERD3L, ENSG00000289053, CCDC86P1, INMT, INMT-MINDY4, DBNL, ENSG00000233028, ENSG00000275833, ENSG00000279785, CALCR, ENSG00000230682, PDK4, ENSG00000231764, CCZ1P-OR7E38P, RNF14P3, CYP3A52P, RN7SKP54, MOGAT3, PSMC2, ENSG00000235354,
PTPRZ1, TRBJ2-7, KEL, RNU6-1184P, LOC392145, ZNF775-AS1, GIMAP7, VIPR2, ENSG00000253866, AC021678.2, HIKESHIP3, TTI2, AC087623.3, ENSG00000254151, OTUD6B-AS1, TMEM67, LINC01608, AC068413.1, LOC105375743, LINC00964, ENSG00000278324, HPYR1, AC105180.1, LOC101927845, AC067930.1,
SCRT1, DMRT1, IGHEP2, CNTFR-AS1, OR2S2, RNA5SP286, LINC02957, SLC71A3P, RNF183, BRINP1, LHX2-AS1, PSMB7, AL445645.1, GBGT1, ENSG00000285245, LCN15, ENSG00000279073, STPG3-AS1, ENSG00000229926, ENSG00000291314, ENSG00000279413, MAP7D2, RPP40P1, ENSG00000227391, GSPT2,
GNL3L, ENSG00000277577, ENSG00000291306, ENSG00000230665, MAGT1, AC234775.3, AL035427.1, AL035427.2, ENSG00000188828, PWWP3B, RADX, XPNPEP2, RBMX2, USP26, ENSG00000224908, PHF6, ENSG00000223749, SMIM10L2A, LINC00278, ENSG00000233070, ENSG00000289826, ENSG00000185275, NOC2L, TAS1R3, ENSG00000269896,
GFOD3P, DRAXIN, AADACL3, AL451042.1, ARHGEF19, MIR3675, VWA5B1, AL139254.3, EPHA8, AL591178.1, SELENON, AL512408.1, AC092265.1, AL049795.2, ENSG00000229259, AL513327.1, GPR199P, PPIEL, ZNF691, AL604028.1, ENSG00000232027, MSH4, PTGFR, AC098657.2, AC104506.1,
GNAT2, MIR4256, BCAS2, MAB21L3, MIR548AC, AL157904.1, RNU1-154P, RNVU1-8, ENSG00000286185, NOTCH2NLC, ENSG00000235015, ENSG00000273088, ENSG00000286005, FCRL4, SMIM42, ENSG00000279430, LINC01133, USF1, ENSG00000289121, MIR556, MIR557, TEX50, ENSG00000270084, ENSG00000260990, CLEC20A,
ENSG00000213045, MIR5191, ENSG00000226148, PRELP, PM20D1, ENSG00000285417, CR1L, CD46P1, HDAC1P2, ENSG00000270598, ENSG00000280157, AL136379.1, OBSCN, AL355472.3, AL161640.2, AL161640.1, CHRM3-AS2, ENSG00000224727, RN7SL148P, OR1C1, OR14C36, CALML3, AL732437.1, RPL32P23, ENSG00000280086,
LOC124902392, C10orf67, GJD4-AS1, ENSG00000229485, ENSG00000272387, ENSG00000237590, AL358394.1, ENSG00000275312, AGAP12P, C10orf53, ENSG00000270754, AL133551.1, LOC124902444, AL731575.1, AL356753.1, ADIRF, ENSG00000231398, GBF1, LOC105378482, PLEKHS1, RPL15P13, SLC18A2-AS1, C10orf120, AL445237.1, ENSG00000214297,
ENSG00000289039, ENSG00000289633, UTF1, ENSG00000251661, LMNTD2, CARS1-AS1, MRGPRG-AS1, OR52V1P, C11orf16, ENSG00000254453, PAMR1, CD82-AS1, AC010768.2, LOC101928894, ENSG00000288434, OR4P4, ENSG00000290827, TTC9C, TAF6L, AP001160.2, PYGM, OVOL1, AP006287.3, CNIH2, AP001107.2,
ENSG00000245156, MIR7113, MIR3165, ENSG00000274664, RPS12P20, AP002815.1, NARS2-AS1, ENSG00000280167, ENSG00000255093, ENSG00000246100, FXYD2, CD3G, OR8G2P, STT3A, AP001318.1, ENSG00000254591, LINC02706, IQSEC3, SLC6A12, KCNA5, CLEC1A, RPL13AP20, RPS27P22, BHLHE41, ERGIC2,
AC023511.3, RNA5SP358, ZCRB1, ENSG00000257331, LINC02395, SMIM41, KRT80, ENSG00000284883, HOXC12, HOTAIR, HOXC-AS2, ITGA5, ENSG00000290814, ENSG00000242990, TSPAN31, RNU5A-7P, LRRC10, LGR5, ENSG00000258128, ENSG00000279939, SLC17A8, MIR4496, ANKRD13A, ENSG00000280426, LOC105369998,
ENSG00000213144, HPD, ENSG00000279071, ENSG00000279581, ENSG00000234685, ENSG00000262619, ENSG00000279314, ENSG00000276569, SERP2, ENSG00000288765, ENSG00000226683, ENSG00000277914, RNF113B, GAPDHP22, RNY1P2, ENSG00000229792, SSBP3P4, LOC100422529, TRDD3, EFS, AL158058.2, ENSG00000258968, LOC105370489, ENSG00000271484, PRKCH-AS2,
PLEK2, MED6, AC004828.1, PROX2, LINC02288, AL133279.2, ENSG00000258380, LINC02321, RPL18AP1, SERPINA2, CKB, IGHV1-2, ENSG00000289598, IGHV7-56, AC026495.2, GOLGA8IP, MKRN3, HERC2P9, AC022613.2, GREM1, ENSG00000185607, RPS13P7, SNORA24B, AC093334.1, AC022188.1,
BCL2A1, ENSG00000259404, ENSG00000259609, ENSG00000291062, AC021739.5, HAPLN3, ENSG00000260803, ENSG00000282907, WDR24, MSLNL, MEIOB, HS3ST6, MIR940, AC004233.1, ZNF213, OR1F2P, AC133065.1, ENSG00000262703, PLA2G10, KIAA2013P1, GP2, FBXL19, FBXL19-AS1, ITGAM, C2orf69P4,
LOC124900375, NOD2, ENSG00000261047, AC109462.2, AC009102.2, AC009118.3, CKLF-CMTM1, AC044802.2, CDH3-AS1, ENSG00000260860, ENSG00000260156, CNTNAP4, VAT1L, SLC38A8, ADAD2-AS1, LINC02135, PIEZO1-AS1, TM4SF5, TMEM95, AC026954.3, CD68, DNAH9, LINC02090, AC055811.3, LLGL1,
ENSG00000263368, ENSG00000263870, TEFM, AC138207.1, RN7SL79P, ENSG00000266718, SPACA3, ENSG00000267321, RDM1P5, ZPBP2, NR1D1, KRT10-AS1, KRT23, KRTAP3-1, KRTAP4-7, KRTAP9-4, ENSG00000289252, TUBG2, NAGS, ENSG00000228782, ENSG00000291120, NPEPPS, GNGT2, OR4D2, EPX,
NDUFB8P2, ENSG00000267526, ENSG00000270870, AC006947.1, AC007448.5, LOC124904047, ENSG00000278972, CD300LB, CD300H, ZACN, LINC01993, ENSG00000280351, MAFG-AS1, ENSG00000264775, AKAIN1, ENSG00000285575, ENSG00000267764, SNORD58A, RAB27B, WDR7-OT1, BOD1L2, AC100775.1, AC090409.1, GTSCR1, ENSG00000263958,
AMH, RNU6-993P, AC006538.3, ENSG00000267436, MIR7-3, PSPN, PGK1P2, MIR27A, MIR23A, MIR24-2, CYP4F22, ZNF682, ZNF714, ZNF493, ENSG00000267799, ENSG00000267557, HPN, ENSG00000221857, FXYD1, ENSG00000279619, ENSG00000289845, AC016590.1, C19orf33, GGN, RYR1,
NCCRP1, ZNF780B, ENSG00000279759, B9D2, CD177, ENSG00000280087, FUT2, ENSG00000269706, CGB7, ZNF614, MIR498, ENSG00000224579, LINC01115, DCDC2C, AC010907.1, AC010969.1, ENSG00000270488, MIR3681HG, MYCNOS, AC010745.2, ENSG00000270654, ENSG00000279526, MPV17, ENSG00000286796, AC068725.1,
ENSG00000224344, LOC124900528, RNU6-634P, AC012370.1, ENSG00000225392, REG1B, ENSG00000276362, IGKV1D-42, IGKV3D-7, KMT5AP2, GXYLT1P7, SOWAHCP5, IL36R, ENSG00000230690, ENSG00000236555, ENSG00000234997, ENSG00000290590, RN7SL468P, TSN, CNTNAP5, ENSG00000286873, ENSG00000229173, NOC2LP1, ENSG00000214077, YBX1P7,
ENSG00000233045, ENSG00000227055, AC007405.2, ENSG00000288958, RN7SL65P, ENSG00000226273, ENSG00000224063, TFPI, ARPC1BP1, AC093865.1, RPL37A, RPL37A-DT, ENSG00000230122, AC023787.2, ENSG00000276949, MAB21L4, FAM240C, GFRA4, ENSG00000235036, RPL24P2, ENSG00000278041, ENSG00000258197, SSTR4, CD93, RNA5SP478,
ENSG00000282968, ENSG00000214200, UQCC1, SPAG4, ENSG00000224565, ENSG00000280220, ENSG00000290004, MIR4758, ENSG00000277496, LOC105372725, LOC101930100, ENSG00000275945, ENSG00000249209, RPS5P2, ENSG00000236677, ENSG00000226054, LINC01671, AP001626.1, TRPM2, KRTAP10-1, RPL31P62, LINC00528, CLDN5, ENSG00000235062, IGLV2-14,
ENSG00000224277, AP000345.2, DDTL, UPB1, ADORA2A-AS1, CRYBB1, CSF2RBP1, ELFN2, LGALS2, H1-0, ENSG00000279833, SCUBE1, AL008720.1, Z82249.1, IL17RE, MIR885, ATP2B2-IT1, AC090948.2, C11orf98P3, RPS16P4, CRIPTO, ENSG00000206549, ENSG00000226074, ENSG00000284672, MYL3,
MIR4793, AC097637.3, ENSG00000280003, ENSG00000242797, ENSG00000288004, NSUN3, CD200R1, PTOV1P1, NDUFB4, ALG1L1P, LOC124900558, ENSG00000178631, ENSG00000289086, ENSG00000271711, ENSG00000214210, ENSG00000237645, ACTG1P23, KCNMB3, ENSG00000241473, PLA2G10P1, AC112907.1, ENSG00000228952, FLJ42393, GP5, ENSG00000289219,
PIGZ, RPL36P7, RPL35A, ENSG00000249006, GPR78, RNA5SP160, GSX2, ARL9, RN7SL357P, ENSG00000250384, RNU6-699P, CXCL6, ENSG00000250560, ARHGEF38, ENSG00000250522, COL25A1-DT, SNHG8, SNORA24, NDNF, TUBAP10, LINC02379, MGAT4D, ENSG00000280262, RBM46, RBM46-AS1,
LINC01098, MIR3945, AC026740.1, LOC124900931, ENSG00000250921, AC122710.1, ENSG00000279635, ENSG00000250576, ENSG00000245662, ENSG00000251273, AC034222.2, CCDC152, AC010280.3, AC010280.1, LOC391798, DMGDH, BHMT2, TENT2, RPL13AP14, LOC105379109, FTMT, ENSG00000290020, TRPC7-AS1, ENSG00000287067, PCDHGA7,
ENSG00000225869, ENSG00000286331, LOC345471, ENSG00000260239, ERVFRD-1, RNA5SP204, AL022726.1, SCGN, ENSG00000290217, ENSG00000217159, H2AC7, H2BC7, ENSG00000282988, H1-3, H4C6, H2BC15, H2AC15, RPLP2P1, HLA-G, HCG4P8, LTB, HLA-DRB5, COL11A2P1, PFDN6, WDR46,
MIR6834, LINC00336, ENSG00000231276, NCR2, ENSG00000231113, ENSG00000286417, PTCHD4, AL353138.1, CENPQ, MMUT, AL606923.2, ENSG00000280277, MROCKI, ENSG00000216723, AL356124.2, TMEM244, ENSG00000217495, SYNE1-AS1, ENSG00000233044, SNX9-AS1, LOC124901449, RPL37AP4, RAMACL, AL138918.1, LOC107986760,
MIR589, ENSG00000271526, MEOX2, ENSG00000179460, RPS2P32, ITPRID1, NPSR1-AS1, TRGVB, AMPH, TUBG1P, ENSG00000288746, NACAD, RAMP3, SRSF8CP, ABCA13, AC124014.1, POM121L12, ENSG00000233454, ENSG00000226767, LOC105375344, TRIM50, FKBP6P2, TRIM73, AC003988.1, AC074183.1,
ENSG00000280325, ENSG00000274709, MUC3A, ENSG00000290116, FEZF1-AS1, GCC1, ENSG00000241493, FLNC, ENSG00000244556, AKR1B15, ENSG00000290099, ENSG00000244560, LINC00996, NOS3, EN2-DT, SOX7, BLK, ENSG00000255556, MIR6842, LOC128092250, ENSG00000253569, LINC03042, POTEA, ALKAL1, ENSG00000215117,
RNU4-50P, CPA6, ENSG00000254332, SULF1, ENSG00000288966, AC009686.1, RPS5P5, RN7SL107P, MIOXP1, OTUD6B, ENSG00000253415, MRPL57P7, ENSG00000235683, ENSG00000253382, ENSG00000253676, ENSG00000237586, ENSG00000253111, LINC02964, DNAAF11, RN7SL260P, GPIHBP1, AC109322.2, SLC39A4, PPP1R16A, AF186192.1,
ATP8B5P, MSMP, ENSG00000276868, MAMDC2, ENSG00000285987, TAL2, LOC100288416, MIR4478, AL359636.1, OR1N2, OR5C1, LOC124902280, AL358781.1, AL160271.2, LINC02247, LHX3, CCDC183, ENTPD2, CYSRT1, MT-TF, MT-RNR1, AL592164.2, PORCN, PORCN-DT, SHROOM4,
NUDT11, TSPYL2, MIR223HG, PJA1, DLG3-AS1, MORC4, DNAAF6, NUP62CL, ENSG00000228042, HTR2C, ENSG00000101883, NKAPP1, AIFM1, AL139234.1, RNU6-203P, ZNF449, LDOC1, L1CAM, SNORA70, SPRY3, IL9R, TBL1Y, ENSG00000290323, DUX4L17, TTTY10,
AL627309.1, ENSG00000290385, PERM1, MIR6726, MIR6727, AL139287.1, SMIM1, AL139423.2, AL031291.1, TNFRSF1B, MIR7846, ENSG00000215909, SPATA21, BX284668.6, ENSG00000290122, PADI1, CDA, ENSG00000289835, MIR4425, SNORA73A, RN7SKP16, EVA1B, RPS2P13, AL391730.2, ZNF691-DT,
MED8, SZT2, CYP4B1, ENSG00000259832, ENSG00000230138, PARS2, PCSK9, LINC01767, RPSAP65, SGIP1, AC099786.1, ENSG00000224149, ENSG00000213540, AL683887.1, GPR88, CD53, AL136376.1, RNVU1-2, MIR6077, H3C13, RN7SL473P, UBE2D3P3, EFNA1, RXFP4, CD1E,
OR10X1, PYHIN1, IFI16, SLAMF1, ENSG00000233691, FCRLB, CNN2P10, ENSG00000120341, ENSG00000238061, AL713866.1, AL138927.1, TNNI1, AC104463.1, CHI3L1, LAX1, ENSG00000224540, AL450990.1, ENSG00000270708, CCDC185, CAPN9, RNU6-1211P, RAC1P7, LINC01354, ENSG00000288760, ENSG00000286263,
AL359921.2, THAP12P8, ENSG00000225401, ENSG00000232059, KIF26B-AS1, RNU6-163P, ENSG00000240180, ITIH5, AL390294.1, RNU6ATAC39P, RNA5SP301, NUTF2P5, MRC1, C10orf67-AS1, ENSG00000290434, ENSG00000236894, CCND3P1, ENSG00000215184, ANKRD30A, AL133216.1, ENSG00000290458, LINC02633, LINC00841, RPL23AP61, GPRIN2,
ENSG00000270192, AL592430.1, ENSG00000228065, SRGN, C10orf105, ENSG00000213513, IFIT3, ENSG00000234043, AL731553.1, RBP4, ENSG00000235746, AL365273.1, MIR6507, AL513542.1, MRPL43, TWNK, ENSG00000213061, PTGES3P4, SNRPGP12, ENSG00000233547, TRUB1, AL513190.1, AL391869.1, VENTX, AP006621.4,
CEND1, ENSG00000224555, OR52P2P, MMP26, OR52B6, DNHD1, OR10A4, RNU6-943P, TPH1, ENSG00000256282, LOC100131557, AC068205.1, ENSG00000243721, ENSG00000283393, ENSG00000254497, RAPSN, NDUFS3, ENSG00000255551, ENSG00000255442, VN2R9P, MPEG1, MS4A3, MS4A6A, MS4A8, CCDC86-AS1,
UBXN1, SNHG1, SNORD25, SNORD27, SNORD26, AP006333.2, MIR6749, NAALADL1, SPDYC, AP000769.6, TALAM1, NPAS4, ALDH3B2, LINC02747, AP007216.2, ENSG00000256633, AP003065.2, ENSG00000254988, LOC100420800, LOC124902727, HNRNPCP8, ENSG00000197692, MTNR1B, LOC100420801, AP003123.1,
LOC390251, ENSG00000256167, TMPRSS13, AP001977.1, ENSG00000229386, ENSG00000290695, AP000866.6, ENSG00000238262, LOC105369595, ENSG00000288984, LAG3, GPR162, MIR141, CD163, PZP2P, TMEM52B, KLRK1, RNU7-60P, IRAG2, MARK3P1, AC121338.1, DDX23, TUBA1B, ENSG00000271490, ENSG00000257989,
KRT83, KRT78, TESPA1, OR10P1, AC024884.2, KRT8P19, GRIP1, AC020656.2, ENSG00000258168, ENSG00000288530, ENSG00000257723, NAV3, ACSS3, RPL6P25, ENSG00000252850, AC126175.2, ENSG00000289605, PGAM1P5, MYBPC1, MTERF2, ENSG00000258072, TRPV4, ENSG00000279925, MIR6861, LRRC43,
COPS5P2, ENSG00000280364, ENSG00000256971, ENSG00000230294, RNA5SP378, AC137590.1, ENSG00000279023, TPTE2, ENSG00000215572, RN7SL766P, ENSG00000226507, ENSG00000230535, SPATA13-AS1, GSX1, ENSG00000247381, ENSG00000168852, ENSG00000176268, ENSG00000233259, HMGB3P4, CCR12P, CLYBL-AS2, LINC00554, ENSG00000252550, AL138689.2, AL353704.2,
PROZ, AL161668.4, TRAV4, TRAV22, TRAJ19, TRAJ18, THTPA, ADCY4, GZMB, SCFD1, SFTA3, NKX2-8, LOC105370455, ENSG00000289903, ENSG00000270713, ENSG00000258509, MIR6076, ENSG00000288855, LOC101927690, ENSG00000258592, ENSG00000258734, PRKCH-AS1, AL390816.1, RN7SL369P, ENSG00000258759,
RNU6-659P, AC005280.1, AF111169.3, AC007686.4, CIPC, ENSG00000259164, AC009396.1, AL133279.3, AL133467.2, TCL1B, LOC105370670, ENSG00000270591, TDRD9, AL583810.2, AL583810.3, TPST2P1, AC022196.1, BUB1B, PLA2G4B, CAPN3, CATSPER2, ENSG00000224677, DUOX2, MIR4716, LINC01413,
AC092868.2, ENSG00000286457, FBXL22, SCARNA14, ZWILCH, RPL4, KIF23, KIF23-AS1, ENSG00000259215, INSYN1, CSPG4, PSTPIP1, ENSG00000279694, RN7SL346P, AC107976.1, PGPEP1L, ENSG00000259205, LOC102723335, LOC124903567, HBM, HBAP1, Z92544.2, ENSG00000279255, AC120498.8, ENSG00000259910,
AC009065.5, PKD1, MIR3180-5, FLYWCH1-AS1, PKMYT1, AC023830.2, PRM2, ENSG00000260488, AC010401.1, BFAR, MIR6511A3, IQCK-AS1, ACSM5, LCMT1-AS2, LOC101928188, AC116348.3, ENSG00000288983, ENSG00000197476, TOX3, ENSG00000279722, SLC38A7, AC012322.1, DPEP2NB, ENSG00000272617, ENSG00000261348,
ENSG00000279757, AC010528.2, ENSG00000287694, ENSG00000261235, ENSG00000260410, CIBAR2, LINC02139, AC018695.4, ENSG00000268754, FOXC2, ANKRD11-DT, AC015853.1, AC144836.1, ENSG00000280333, OR1E3, SPATA22, TRPV3, TRPV1, RPS12P29, VMO1, ENSG00000272884, SAT2, EFNB3, MIR6883, MGC12916,
ENSG00000273018, SLC47A2, YWHAEP3, KRT17P6, LINC02693, LOC100421165, ENSG00000264958, AC026620.1, AC015911.2, CCL5, MRM1, AC243830.2, MLLT6, LRRC37A11P, ENSG00000266013, MED24, KRTAP4-16, KRTAP4-12, KRTAP4-3, KRTAP16-1, HAP1, ENSG00000267340, RNU2-4P, SPPL2C, MIR1203,
HOXB13, ABI3, SGCA, RPS2P48, ENSG00000263096, MIR142, RN7SL448P, AC005746.1, POLRMTP1, ENSG00000265262, RN7SL756P, LINC01497, CD300C, RECQL5, SAP30BP, CYGB, LOC112268198, ENSG00000267506, ENSG00000289922, C1QTNF1-AS1, AC233701.1, LINC01978, LINC01979, RPTOR, ENSG00000289764

Transcription factor: CTCF (CCCTC-binding factor)
